PMC6208843-12035 2018 1032 MOESM5 ESM.xlsx-UP DOWN targets-Unnamed 3
Homo sapiens, Enrichr library Rummagene signatures

Study: PMC6208843
Set type: gene sets mined from supplementary tables of open-access papers
Resource: https://rummagene.com/

Labelled up (312):
ABCA1, ABCB7, ACSL1, ADGRA3, ADRB2, AHR, AKT1S1, ALKBH1, ANAPC16, ANKRD10, ANO6, ANTXR1, ANTXR2, ARHGAP42, ARID5B, ARL5A, ASCC1, ASXL2, ATF3, ATP10D, ATP11C, ATP6V0A2, ATP7A, B3GAT2, BACE2,
BAMBI, BBS9, BCL2, BMPR1A, BNC2, BNIP2, BRD10, CAB39L, CALCOCO2, CARHSP1, CAST, CCDC121, CCDC142, CCDC80, CCN1, CCNG1, CCNT1, CD109, CD180, CDC73, CDH26, CDK12, CDV3, CGGBP1, CHDH,
CKS1B, CLIC1, CNOT2, COQ8A, CRISPLD1, DDR2, DDX31, DEK, DNAJB11, DNAJC3, DOCK11, DOCK7, DSE, DST, DTNA, DUSP16, E2F6, EMP1, ENAH, EPB41L4A, EVI2B, EXPH5, FAM111A, FAS, FAT1,
FCGR2A, FGFR1, FIGN, FLCN, FOXN3, FOXO1, FRMD6, FUBP1, FXYD3, G3BP1, GABRR2, GATAD2A, GBP1, GBP2, GBP3, GCC1, GIPR, GLIS3, GMPR, GOLIM4, GOLPH3, GPR135, GPRC5B, HEATR5A, HIPK1,
HIPK3, HMGN5, HSPA5, HSPB8, IGF1R, IL16, IL6ST, INO80D, INVS, IQGAP1, IRF2BP2, ITGA6, ITGAV, ITPRIP, ITPRIPL2, IVNS1ABP, KCNE4, KCTD11, KDELR2, KDM5A, KHDC4, KIAA1958, KLF11, KLHL21, KLHL6,
LAMP2, LCA5, LCOR, LCORL, LDLR, LDLRAD3, LMAN1, LPAR4, LRIG3, LRP10, LRP6, LTBP1, LTV1, MAFG, MANF, MAVS, MED1, MED13, MED28, MFAP3L, MGA, MGAT1, MID1, MIER3, MKLN1,
MLLT10, MORC4, MSL2, MTF1, MTMR11, MXD1, MYLK3, NANOS1, NBEAL1, NEDD1, NEK5, NEMP1, NEO1, NFATC3, NFIA, NFKB1, NOTCH2, NR4A1, NR4A2, NUFIP2, NUP205, NXT2, OGFRL1, OSGIN2, OTUD4,
PAK2, PALLD, PAPOLA, PARD3, PARD3B, PAWR, PAX6, PCDHGC5, PCGF5, PDE4DIP, PDLIM5, PHF8, PIGA, PLEKHF2, PLSCR1, PLTP, POGLUT3, PPIC, PPP1R15A, PPP1R15B, PPP2R5A, PPP4R1, PRKD2, PRMT3, PRP4K,
PRPF38A, PRPF38B, PSENEN, PSME4, PTAR1, PTPN21, RAF1, RALY, RASA4, RASA4B, RBM14, RBM14-RBM4, RBM17, RBMS2, RFX4, RHOQ, RIPK1, RNF122, RNF213, RNF217, ROCK1, RP2, RYBP, SAMD4A, SCAMP2,
SDC2, SDR39U1, SERPINA3, SET, SETSIP, SF3B1, SFMBT2, SHMT1, SLC10A7, SLC12A7, SLC16A9, SLC30A6, SLC41A1, SLC5A3, SLC7A1, SLC7A11, SLCO3A1, SMAD2, SMAD4, SMAD5, SNTB1, SNX33, SOCS4, SOCS6, SOX9,
SP1, SPAG6, SPATA17, SRP19, SRPX2, SRSF10, SRSF6, SRSF7, ST6GALNAC3, STK4, SYTL4, TBL1X, TBL1Y, TCF12, TEAD1, TENT5A, TEP1, TET2, TGFB2, THAP1, TMED10, TMED7, TMED7-TICAM2, TMEM43, TMEM47,
TMX1, TNPO1, TOB1, TOB2, TOR1AIP1, TPT1, TPT1P8, TRA2B, TRAM2, TRIM16, TRIM16L, TRIM28, TULP3, UBXN2A, URB1, WDR26, WWTR1, YAP1, YBX1, YY1, ZBED5, ZBTB1, ZBTB20, ZBTB40, ZC3HAV1,
ZCCHC2, ZDHHC2, ZFAND3, ZNF35, ZNF384, ZNF410, ZNF532, ZNF592, ZNF880, ZSCAN22, ZSCAN29, ZXDC
